GO term: response to starvation
Species: Homo sapiens
Database: Gene Ontology annotations
Description: Any process that results in a change in state or activity of a cell or an organism (in terms of movement, secretion, enzyme production, gene expression, etc.) as a result of a starvation stimulus, deprivation of nourishment.
Identifier: GO:0042594
Parent terms: is a response to stress; is a response to nutrient levels
Child terms with annotated genes: cellular response to starvation (174); behavioral response to starvation (1); response to metal ion starvation (8); response to amino acid starvation (56)
Aspect: biological process
Evidence codes: IBA biological aspect of ancestor; IC inferred by curator; IDA direct assay; IEA electronic annotation; ISS sequence or structural similarity; NAS non-traceable author statement

Genes annotated directly (15):
- ATM (ATM serine/threonine kinase): involved in, IC (part of positive regulation of autophagosome assembly) PMID:37943659
- CHEK2 (checkpoint kinase 2): involved in, IDA (part of positive regulation of autophagosome assembly) PMID:37943659
- ULK1 (unc-51 like autophagy activating kinase 1): involved in, ISS; IBA
- PAGE4 (PAGE family member 4): involved in, IDA PMID:25374899
- FOXO3 (forkhead box O3): involved in, ISS; IBA; IEA
- FOXK2 (forkhead box K2): involved in, ISS; IEA
- TBC1D5 (TBC1 domain family member 5): involved in, IDA PMID:22354992
- ZFP36 (ZFP36 zinc finger CCCH-type): involved in, IDA PMID:15014438
- ULK2 (unc-51 like autophagy activating kinase 2): involved in, ISS; IBA; IEA
- PPARGC1A (PPARG coactivator 1 alpha): involved in, NAS PMID:11854298
- PDK4 (pyruvate dehydrogenase kinase 4): involved in, ISS; IEA
- FOXK1 (forkhead box K1): involved in, IDA PMID:25402684
- GCGR (glucagon receptor): involved in, ISS; IEA
- YARS1 (tyrosyl-tRNA synthetase 1): involved in, IDA PMID:25533949
- TRIM32 (tripartite motif containing 32): involved in, IDA (part of positive regulation of autophagosome assembly) PMID:37943659

Genes annotated directly: involved in, IBA (7):
- BCAS3 (BCAS3 microtubule associated cell migration factor)
- FOXO3B (forkhead box O3B)
- GIP (gastric inhibitory polypeptide)
- HCRT (hypocretin neuropeptide precursor)
- PCK1 (phosphoenolpyruvate carboxykinase 1)
- PCK2 (phosphoenolpyruvate carboxykinase 2, mitochondrial)
- ULK3 (unc-51 like kinase 3)

Genes annotated directly: involved in, IEA (13):
- ACAT1 (acetyl-CoA acetyltransferase 1)
- ADSL (adenylosuccinate lyase)
- BNIP1 (BCL2 interacting protein 1)
- CAD (carbamoyl-phosphate synthetase 2, aspartate transcarbamylase, and dihydroorotase)
- CARTPT (CART prepropeptide)
- CBL (Cbl proto-oncogene)
- CPS1 (carbamoyl-phosphate synthase 1)
- DDIT3 (DNA damage inducible transcript 3)
- HMGCS2 (3-hydroxy-3-methylglutaryl-CoA synthase 2)
- LRP11 (LDL receptor related protein 11)
- OXCT1 (3-oxoacid CoA-transferase 1)
- SSTR1 (somatostatin receptor 1)
- UCN3 (urocortin 3)

Further genes annotated to more specific terms (176):
RRAGA, KAT5, SAR1B, PAK4, YME1L1, FLCN, PRKAG2, PIK3R4, NUPR2, WDR59, GCN1, KLF10, MCU, TP53, SP7, SAR1A, PRKD1, SAMTOR, SESN3, KRT20, FAS, SRD5A1, JMY, BHLHA15, XBP1,
PEX2, SNAP29, PICK1, SLC38A2, GALP, RPTOR, EIF2AK2, STK26, CHKA, GABARAPL1, PRKAA1, PMAIP1, RIPOR1, DEPDC5, TTC5, PAK1, MAP3K5, NUAK2, YWHAZ, SLC7A5, TNFRSF11A, PCSK9, ATF3, MAP1LC3A, EIF2AK1,
SLC34A1, SZT2, TBC1D7, FNIP1, RRAGB, BECN1, SMDT1, RRAGC, MTOR, HSPA8, WDR45, STX4, WIPI2, NPRL2, TULP3, VAMP8, ATF4, WDR45B, GPR155, RRAGD, KPTN, MTMR3, EIF2S1, RNF152, EIF2AK4,
PRKAG1, MAP1LC3B, MAP1LC3B2, INHBB, GABARAPL2, SP1, IFI16, VPS41, GBA1, ITFG2, MICU1, EIF2A, PLIN2, CPEB4, EIF2AK3, DELE1, SESN2, HFE, MYBBP1A, YWHAG, WRN, SREBF1, ATF2, HSPA5, NFE2L2,
ATXN3, SEH1L, MAPK8, STK11, WIPI1, TFEB, ATG14, SESN1, MIOS, SUV39H1, STX17, HNRNPA1, SNAP47, RRP8, BMPR2, SEC22B, AMBRA1, RNF167, MAPK1, UPP1, ZC3H12A, SFRP1, CLEC16A, FOXO1, PPM1D,
PAK2, WDR24, PRKAA2, BGLAP, PRKAG3, PLIN3, NPRL3, MAPK3, BECN2, SH3GLB1, ELAPOR1, TSC2, CASTOR1, MAP1LC3C, STK24, FADS1, CAV1, ASNS, GABARAP, LARP1, ALB, GABARAPL3, SIRT1, ZFYVE1, PPARA,
MFSD2A, TSC1, CDKN1A, IMPACT, VAMP7, GAS2L1, KICS2, TBL2, EHMT2, PAK5, PIK3C3, HRK, UCP2, LARS1, LAMP2, PAK3, LRRK2, FOS, AKR1C3, ATG5, ATG7, PRKCH, PSENEN, AXIN1, PAK6,
SREBF2
